# REST_Panc1_hg19_1

Organism: Homo sapiens
Source: Harmonizome dataset ENCODE Transcription Factor Binding Site Profiles
Set type: transcription factor binding site profile
Association: gene-transcription factor binding site profile associations by binding of transcription factor near transcription start site of gene in cell line
Measurement: transcription factor DNA-binding by ChIP-seq

Genes (795):
KRTAP4-7, MIR3649, PCDHA10, AP1S1, LINC00485, MAGEB10, OSTM1, GRM1, MMP24, LOC389765, CDH22, HSPA6, QSOX2, ZSWIM8, KLHL7, ATP6V0A1, RAB39A, ACD, HDAC3, CRMP1, FEM1A, CEMIP, SLC39A3, NFKB2, GAGE12H,
ANKRD18B, CELF3, CYP4F24P, TFDP1, MIR3193, SCN3B, TBC1D3, RUNDC3A, ANKRD13B, NEUROD4, GAGE12B, PCDHA1, BARHL1, AP3B2, LHFPL5, MIR3176, POLR2B, CECR7, OPRM1, NTN1, CGB5, KRTAP10-12, LHX1, SNORD115-42, NELFA,
ZNF688, MIR4523, SLC38A12, PCDHGA10, FLJ44511, VSIG10L, PCDHA13, NTSR1, TBC1D3P2, INTS4P2, IST1, FAM226B, PKD1P1, CYP4F35P, XKR4, PIGH, SPIRE2, SCRT2, ALK, VTRNA1-3, COL5A3, KCNK12, RNF13, DDX1, FBXL16,
NMS, SRSF12, GRIN2A, ACSL6, SLC35G2, BPIFA4P, CLVS1, POU4F2, RIC3, BSN-DT, IQSEC3, CBLN1, NCDN, CNGA3, RGPD4, SNX1, PSD, PLEKHF1, FBLL1, ANKRD20A3P, CYB5R4, C3orf80, RXYLT1, RGS17, ANKRD20A1,
ZNF768, PRR21, PCDHA2, TMEM43, NAT8B, RAE1, UNC13A, SCAP, BEGAIN, SLITRK1, MANEAL, PCLO, HMGN2, NABP2, LINC00200, GPR35, GGT8P, ANKHD1-EIF4EBP3, NRXN1, GABBR2, NEFH, SYT4, CNNM2, LETMD1, CHCHD4,
PPFIA3, NSG2, RIMS2, VGF, NCAPG2, GNG4, NXPH1, HERC2P4, PCDHGA6, PNMA2, RGS7, IKBKG, PDE2A, PPM1L, GDAP1, DUX4L8, GRM4, SAP30, CTNNA2, GJD2, MYH9, GLRA2, BSX, DRD3, CGB8,
DUX4L2, ZDHHC8BP, PCDHGA4, CYP4F29P, PEX5L, DPYSL4, HHATL, TUBB2A, VSTM2L, ELOA3BP, KCNH8, GALP, BMF, ASB13, TFRC, ACAN, PDE6D, MARCHF11, PRR20A, LOC100130872, SNORD115-11, OR1E2, POM121L4P, DRD2, RIMKLA,
FTL, HES6, TMEM121B, CRIP2, DPP10, PCDHA12, ABCB6, HNRNPD, GAGE12I, CRTC1, MIR595, GAGE1, NMBR, TSEN54, MIR941-4, MT1DP, P2RX5, LOC730101, GABRD, INA, RAB41, GLRA1, NMNAT2, CALB1, CPLX2,
CREG2, CILK1, TMEM196, NTSR2, PDGFA, MEF2D, EGR4, EPHA10, SLC26A4, GNAO1, SLC7A14, TRPV1, C19orf73, LATS1, CACNG3, KRTAP9-9, SNORD88B, VSTM2A, MCEE, PTPRN, MIR1324, DKK3, PCDH8, GJA10, GRIN1,
NOG, NFASC, CAMKV, TTLL11, CGB3, SEZ6L, SLC17A6, HFM1, MIR760, CPLX3, LHX3, SNX29P1, TRMT61A, BCRP3, KRTAP9-3, MAPK8IP2, STT3B, KRTAP2-2, ZSCAN22, FAM27C, FHIP1A, HCN1, CARTPT, GSX1, GRM2,
C8orf33, HCN3, NGB, HECTD3, PRUNE2, GAD2, FAM95B1, TKT, PHF21B, ORM1, H4C11, GINM1, KRT81, SNORD115-40, TBC1D30, SCGN, FAM226A, UCN, ID1, CDKN1C, GABARAPL2, REST, NELFB, FGF12, MIR663B,
H3C14, DGCR5, KRTAP4-9, HES3, CDRT15P3, CPNE4, CALM1, PAQR4, DIABLO, CASKIN2, CEP15, DYNLL2, PAXBP1-AS1, SLC39A6, BRWD1, ANP32E, CASD1, KRTAP4-12, PLCXD1, BAGE3, KRT86, CKMT1B, LOC100134868, KLHL35, CELF4,
SGMS1, INSM2, CHAT, HBA1, ATP6V1B2, GOLGA7B, RAMP2, OSER1, POTEG, RESP18, KRTAP9-2, SYN1, BDNF, KRTAP4-5, ORM2, MIR7-3HG, CNRIP1, LGALS8-AS1, TIGD3, MIR124-2, BARHL2, LBX2, MATCAP1, HPCA, OTOP3,
MISP, KRTAP10-2, PODXL2, LRIT2, NTPCR, EPAS1, LRP11, KBTBD2, HBA2, OGFOD3, LOC284412, GEMIN8P4, FMN2, PCDHGA1, KRT10, BSN, SRRM3, EDN1, CNTN2, DNER, HCN2, FANK1, SCG2, LOC729603, PRMT8,
ZNF718, KCTD3, PCDHA6, POTEH, TMEM242, PFN1P2, PHYHIPL, KRT33A, CGB1, LRP3, HSPA1L, KCTD14, PCDHGA3, SNORD88A, CDK5R1, LINC00029, MIR4737, TNFRSF14, RBM45, CYCSP52, SLC35F1, NR6A1, KCNK3, BRSK2, SNAR-G2,
CLEC10A, KCNH6, RIPPLY2, BAGE5, ZNF79, DUX4L4, VIP, CNTNAP2, NAT9, DDX39B, CTXN2, GUCY1A2, CNEP1R1, DUX4L7, BAIAP2, MAPK8IP1, NSL1, TRIM9, ELAVL3, SLC68A1, CDH2, AIG1, SERPINF2, PASD1, GPRC5A,
PARD6A, ENOSF1, LIPA, TRA2B, REXO1L2P, GPR78, HBQ1, BRWD1-AS1, PRG3, PCSK1, SARM1, REXO1L1P, MRPL58, NEFM, VTRNA1-1, H2AC18, HEXIM1, NRIP1, CRYBA2, ANKRD30BP2, DUX4L3, RNF222, KRTAP4-11, XKR7, CYP26A1,
DPH2, PCSK2, RAB11FIP4, CACNA1B, SLC8A2, H2AC19, GALNT9, NLRP6, KRTAP10-6, SCRT1, SCARF1, GAGE12C, EPC2, HSPA7, LENG8, DUT, SYP, UNC80, CACNG2, GABRA1, ZNF793, VSX1, MIR1224, PPM1E, VWC2L,
SEC14L5, H2BC15, SLC25A13, GAGE12E, NOA1, ARHGAP39, MIR132, LOC200726, HTR1A, KCNB1, CATSPERZ, SST, QSER1, H2BC20P, MADD, CMAS, PLEC, PMAIP1, DISP3, PPARG, CENPB, CRH, GAGE6, GPR26, SF1,
RTN4R, LGR5, SPON2, DDI1, PLA2G4C, MAPK7, NRSN1, GHSR, POTEB, SYT6, TBC1D3C, DNMT3A, FGD2, DAPK3, CEACAM5, TMTC1, H3C15, TMEM229A, ZSWIM5, PTPRN2, SNORD115-29, DISP2, SCG3, RAB3C, CLTC,
SEZ6, PRR20E, ZNF595, FOXN4, NPS, MPHOSPH10, MIR3687-1, KRTAP2-1, SRRM4, SYNDIG1L, ERVK13-1, TRIQK, RAB37, TRIB1, AMER3, FBXL15, MIR663A, JAK1, BICDL1, SYT5, LHFPL4, KCNS2, GPR6, CGREF1, CNTNAP5,
POTEC, SVOP, CASC3, GRID1, H2AC15, BEX1, ECSIT, PKDCC, UBA3, TLCD3B, MIR212, ONECUT2, LOC440300, EXOSC3, NPPA, TUT1, ABLIM2, JPH3, ZNF326, GRIA2, CGB2, MIR3189, SLC6A5, SDSL, SNORD115-41,
TMEM238, BRINP1, OR1I1, OR1E1, MIR941-3, MIR3648-1, IPO13, PRR20C, ANXA5, CATIP, CAMK2N2, MTCL3, GAGE12D, HRH3, TAS1R3, CARMIL3, CDK5R2, HES1, SCD, MTNR1B, HEXD, KIAA0319L, NPDC1, MIR1253, FGF18,
BAGE, MUC1, PRR20D, BAGE2, GAGE12J, SYT14, TMEM179, C2CD4C, PCDHA4, KRTAP10-1, PRLHR, ANK1, DUX4, CCDC144NL, CKMT1A, H2BC5, PRR20B, TBC1D3F, SUPT20HL2, CELSR3, SCAMP5, C2CD4A, GPR158, PTPRT, TNR,
SCHIP1, TMEM198, CADPS, GNAO1-AS1, ABHD2, MIR596, DUX4L5, FSTL5, ANKRD34C, MAPK11, GRM5, RELL2, IFT38, KRTAP9-4, NPPB, TBC1D3P1-DHX40P1, ELOA3P, AKAIN1, CHPF, MYO1A, PKP2, FKBPL, LOC729911, ELP2, RPH3A,
FERD3L, ZDHHC6, PHF14, CHGB, L1CAM, KRTAP4-8, MAD2L1, PUS3, BAGE4, MIR3663, GDF15, GGTLC2, LIN28A, DPYSL2, TRAF6, HNF1A, HAUS7, FAM24A, NPAS4, OLFM3, PKM, GDAP1L1, KHDRBS3, SNAP25, SEZ6L2,
TMEM145, ASPHD1, RTN2, MIR941-2, TAOK3, CPNE9, KCNC1, RFX4, GPRIN1, NOVA2, TPH2, C8orf82, GPS2, SEC11C, ERRFI1, FAM234B, MIR133B, CA10, DBX1, SLC12A5, ZSCAN4, SLC35F4, NALF2, ADCYAP1, ST8SIA3,
ELOVL2, MGAT5B, KCNMA1, SMPD3, TTC9B, POM121L1P, PRSS45P, KCNC2, HTR5A, ANKRD30BL, NYAP2, CPLX1, YIF1A, B4GALNT4, TRPC7, MIR124-3, CYP4F30P, TATDN3, TEDC2, AVPR1B, DIRAS1, POU3F1, FGF7P3, POU3F2, MARCHF4,
KRTAP2-4, STXBP5L, ANKS3, HERC2P7, ANKHD1, RNF213, TMEM151B, MIR7-3, WDR35, B9D1, RPL28, LOC100507651, KMT2A, WDR17, CD7, MIR941-1, NPTXR, H1-4, TAOK1, VTI1A, DDX25, PCDHA3, SSTR5, AGPAT5, LOC100240734,
RXFP3, ANKRD20A4P, LRRC24, GRIN3A, TMED2, LINC00273, ASIC3, ZNF197, ACTL6B, KRTAP10-5, ROBO3, PLBD2, GAGE12G, CNNM1, CACNG4, NOL3, P2RX5-TAX1BP3, SNAR-G1, GGT3P, MIR1257, NIM1K, STMN3, CST6, ANKRD20A2P, POU4F3,
FLJ36000, RGL4, CGB7, PCDHA8, DNAAF8, DUX4L6, KCNH4, FAM78B, SYNJ1, KLF11, TRAF3, TRAPPC8, CHGA, TAF5, OGDHL, ACTL7B, GABRG2, BEX2, INTS4P1, ENOX1, CYGB, UROD, CLDN4, PCDHA5, SNTG1,
FAM27B, ZNF579, CABP1, DLGAP3, TRIM67, HS3ST2, CELF6, CDC27, TMEM181, LAMP5, KLF10, CDC42EP2, KRTAP9-8, FSTL4, SKOR1, MIR184, OR2Z1, FGF7P6, KRTAP10-11, CHRNB2
